Organism: Homo sapiens
Source: DisGeNET, all sources
Class: Neoplastic Process

Score 0.3 or more (3):
NRAS, HTRA1, SH3PXD2A

Score 0.1 to 0.3 (5):
- NF1 (neurofibromin 1)
- MXI1 (MAX interactor 1, dimerization protein)
- BRAF (B-Raf proto-oncogene, serine/threonine kinase)
- MAP2K1 (mitogen-activated protein kinase kinase 1)
- PTPN11 (protein tyrosine phosphatase non-receptor type 11)

Score below 0.1, mostly text-mined (12):
G6PD, GSTP1, IL4, INSRR, NGF, RASA1, SYN1, TP53, TCL1B, RGS6, TSHZ1, QPCT

Disease: Neurofibrosarcoma
UMLS: C0206729
